Organism: Gallus gallus
Source: Gene Ontology annotations
Aspect: biological process
Evidence codes: IBA biological aspect of ancestor; IEA electronic annotation

Genes annotated directly (2):
- GSAP (gamma-secretase activating protein): involved in, IEA
- PARL (presenilin associated rhomboid like): involved in, IEA

Genes annotated directly: involved in, IBA (4):
SPOP, NEDD8, SPOPL, RHOBTB3

Further genes annotated to more specific terms (50):
- ADAM8 (ADAM metallopeptidase domain 8)
- ADRA2A (adrenoceptor alpha 2A)
- ANXA2 (annexin A2)
- ASPH (aspartate beta-hydroxylase)
- BAG2 (BAG cochaperone 2)
- BAK1 (BCL2 antagonist/killer 1)
- CAPN3 (calpain 3)
- CASP8 (caspase 8)
- CCBE1 (collagen and calcium binding EGF domains 1)
- CHAC1 (ChaC glutathione specific gamma-glutamylcyclotransferase 1)
- CLN6 (ceroid-lipofuscinosis, neuronal 6, late infantile, variant)
- CSTA (cystatin A)
- CTSZ (cathepsin Z)
- CYFIP2 (cytoplasmic FMR1 interacting protein 2)
- FADD (Fas associated via death domain)
- FGF2 (fibroblast growth factor 2)
- FGFR4 (fibroblast growth factor receptor 4)
- GAS1 (growth arrest specific 1)
- GSN (gelsolin)
- HDAC2 (histone deacetylase 2)
- IL10 (interleukin 10)
- INFG (interferon gamma)
- IST1 (IST1, ESCRT-III associated factor)
- KNG1 (kininogen 1)
- LOC101749502 (ovoinhibitor-like)
- LOC423176 (astacin like metalloendopeptidase 1)
- LRRK2 (leucine rich repeat kinase 2)
- MELTF (melanotransferrin)
- MYH9 (myosin, heavy chain 9, non-muscle)
- NR1H3 (nuclear receptor subfamily 1 group H member 3)
- NRDC (nardilysin convertase)
- OGT (O-linked N-acetylglucosamine (GlcNAc) transferase)
- PACSIN3 (protein kinase C and casein kinase substrate in neurons 3)
- PLAT (plasminogen activator, tissue type)
- PTPN3 (protein tyrosine phosphatase, non-receptor type 3)
- RHBDD1 (rhomboid domain containing 1)
- RNF139 (ring finger protein 139)
- SERPINE2 (serpin family E member 2)
- SERPINF2 (serpin family F member 2)
- SNX33 (sorting nexin 33)
- STUB1 (STIP1 homology and U-box containing protein 1)
- TBC1D10A (TBC1 domain family member 10A)
- THBS1 (thrombospondin 1)
- TIMP2 (TIMP metallopeptidase inhibitor 2)
- TIMP3 (TIMP metallopeptidase inhibitor 3)
- TIMP4 (TIMP metallopeptidase inhibitor 4)
- TNFRSF1B (TNF receptor superfamily member 1B)
- TRIM32 (tripartite motif containing 32)
- TSPAN15 (tetraspanin 15)
- UBXN2A (UBX domain protein 2A)

GO term: regulation of proteolysis
Any process that modulates the frequency, rate or extent of the hydrolysis of a peptide bond or bonds within a protein.
Identifier: GO:0030162
Synonyms: regulation of peptidolysis
Parent terms: is a regulation of protein metabolic process
Regulates: regulates proteolysis
Child terms with annotated genes: negative regulation of proteolysis (18); positive regulation of proteolysis (30); regulation of membrane protein ectodomain proteolysis (13); regulation of protein processing (16)
